microRNA set: hyaluronan catabolic process (GO:0030214)
Species: Mus musculus
Database: miEAA, GO Annotations indirect mature

microRNAs (45):
mmu-miR-449b, mmu-miR-16-5p, mmu-miR-150-5p, mmu-miR-5125, mmu-miR-149-5p, mmu-miR-470-5p, mmu-miR-5127, mmu-miR-34c-5p, mmu-miR-294-3p, mmu-miR-3085-3p, mmu-miR-130b-3p, mmu-miR-295-3p, mmu-miR-3064-5p, mmu-miR-1981-5p, mmu-miR-369-3p, mmu-miR-743b-3p, mmu-miR-324-3p, mmu-miR-129-2-3p, mmu-miR-374c-5p, mmu-miR-129-5p, mmu-miR-1896, mmu-miR-7b-5p, mmu-miR-3069-5p, mmu-miR-34a-5p, mmu-miR-449c-5p,
mmu-miR-34b-5p, mmu-miR-743a-3p, mmu-miR-3110-5p, mmu-miR-302a-3p, mmu-miR-9-5p, mmu-miR-129-1-3p, mmu-miR-5101, mmu-miR-15a-5p, mmu-miR-105, mmu-miR-302b-3p, mmu-miR-29b-2-5p, mmu-miR-291a-3p, mmu-miR-302d-3p, mmu-miR-449a-5p, mmu-miR-3059-5p, mmu-let-7b-5p, mmu-miR-181b-5p, mmu-miR-5106, mmu-miR-1971, mmu-miR-425-5p
